Organism: Homo sapiens
Source: Enrichr library Rare Diseases AutoRIF Gene Lists
Set type: genes associated with a disease
Resource: https://amp.pharm.mssm.edu/geneshot/

Genes (52):
AFP BAD BCR BLM BLMH C5 CD4 CFTR DBT DZIP1 ERCC8 G6PD HIRA HLA-A IDE ITCH LAT LIF LMNA MAL MBTPS2 MMUT MTOR NAGA NODAL
NPS NUCLEOLIN OTC PDF PELO POLE PRKN RAN RECQL4 RPE SEPSECS SLC30A1 SLC30A2 SLC30A4 SLC30A5 SLC39A1 SLC39A14 SLC39A2 SLC39A4 SLC39A5 SLC39A8 SOX10 SOX9 TGFB1 TNF
TRPV3 ZMPSTE24

Gene list: Enteropathica
